PID_DNA_PK_PATHWAY
Rattus norvegicus, MSigDB C2, Enrichment Map gene sets

Note: members projected from human orthologs

Genes (16):
Csnk2a1 Aptx Aplf Xrcc5 Xrcc4 Pnkp Lig4 Csnk2a2 Dclre1c Poll Prkdc Nhej1 Dntt Xrcc6 Polm Csnk2b
